Organism: Homo sapiens
Source: Gene Ontology annotations
Aspect: biological process
Evidence codes: IBA biological aspect of ancestor; IEA electronic annotation; IMP mutant phenotype; ISS sequence or structural similarity; NAS non-traceable author statement; TAS traceable author statement

Genes annotated directly (9):
- NLRP3 (NLR family pyrin domain containing 3): involved in, NAS PMID:22981536
- OXSR1 (oxidative stress responsive kinase 1): involved in, IMP PMID:16669787
- ATP1A1 (ATPase Na+/K+ transporting subunit alpha 1): involved in, IEA
- CASP1 (caspase 1): involved in, NAS PMID:22981536
- TRPV3 (transient receptor potential cation channel subfamily V member 3): involved in, IBA
- PYCARD (PYD and CARD domain containing): involved in, NAS PMID:22981536
- WNK3 (WNK lysine deficient protein kinase 3): acts upstream of, IMP PMID:27782176
- SCN7A (sodium voltage-gated channel alpha subunit 7): involved in, ISS; IEA
- TRPV4 (transient receptor potential cation channel subfamily V member 4): involved in, TAS PMID:12724311; ISS; IBA

Complexes and other annotated entities (1):
- NLRP3 inflammasome: involved in, NAS PMID:22981536

GO term: osmosensory signaling pathway
The series of molecular signals initiated in response to osmotic change.
Identifier: GO:0007231
Synonyms: osmolarity sensing; osmolarity sensing signaling pathway; osmolarity sensing signalling pathway; osmosensory signal transduction; osmosensory signalling pathway; signal transduction during osmotic stress
Parent terms: is a intracellular signal transduction; is a cellular response to osmotic stress
